# PMC2749725 F1

Organism: Homo sapiens
Source: Enrichr library PFOCR Pathways 2023
Set type: genes read from a pathway figure of a published paper
Resource: https://pfocr.wikipathways.org/

Genes (9):
BAD, CRAT, CRK, GRB10, GRB2, MTOR, PDK1, PTEN, RS1

Study: PMC2749725
